NK T cell activation
Bos taurus, Gene Ontology annotations

The change in morphology and behavior of a mature or immature natural killer T cell resulting from exposure to a mitogen, cytokine, chemokine, cellular ligand, or an antigen for which it is specific.

Identifier: GO:0051132
Synonyms: natural killer T cell activation; natural T cell activation; NK T lymphocyte activation; NK T-cell activation; NK T-lymphocyte activation; NKT cell activation
Parent terms: is a alpha-beta T cell activation
Child terms with annotated genes: NK T cell proliferation (1)
Aspect: biological process
Evidence codes: IBA biological aspect of ancestor; IEA electronic annotation

Genes annotated directly (1):
- LOC617565 (LINE-1 retrotransposable element ORF2 protein): involved in, IBA

Genes annotated directly: involved in, IEA (4):
- BAG6 (BAG cochaperone 6)
- CD44 (CD44 molecule)
- KLRF1 (killer cell lectin like receptor F1)
- LCK (LCK proto-oncogene, Src family tyrosine kinase)

Further genes annotated to more specific terms (1):
ELF4
